L-tryptophan 2,3-dioxygenase activity
Rattus norvegicus, Gene Ontology annotations

Catalysis of the reaction: L-tryptophan + O2 = N-formyl-L-kynurenine.

Identifier: GO:0004833
Synonyms: indoleamine-pyrrole 2,3-dioxygenase activity; tryptophan 2,3-dioxygenase activity
Parent terms: is a oxidoreductase activity, acting on single donors with incorporation of molecular oxygen, incorporation of two atoms of oxygen
Aspect: molecular function
Evidence codes: IBA biological aspect of ancestor; IDA direct assay; IEA electronic annotation; ISO sequence orthology

Genes annotated directly (3):
- Tdo2 (tryptophan 2,3-dioxygenase): enables, IDA PMID:7236232; IEA; IBA; ISO
- Ido1 (indoleamine 2,3-dioxygenase 1): enables, IBA; IEA; ISO
- Ido2 (indoleamine 2,3-dioxygenase 2): enables, IBA; IEA
